Organism: Homo sapiens
Source: Harmonizome dataset DISEASES Text-mining Gene-Disease Association Evidence Scores 2025
Set type: disease
Association: gene-disease associations from automated text-mining of biomedical literature
Measurement: association by text-mining

Genes (120):
FMR1, CNTNAP2, SHANK3, NLGN4X, MECP2, NRXN1, SLITRK1, IMMP2L, CARS2, GRN, TARDBP, CEBPD, MAPT, LGI1, C9orf72, OXT, FOXP2, NRXN2, GRIN1, SHANK2, PIK3C2A, NLGN3, SLC6A3, SRARP, CHMP2B,
OXTR, GTF2IRD1, FAM228A, GABRB3, LRRTM1, FUS, CHD8, VCP, CKM, LRRTM3, UBE3A, CKMT2, CKMT1B, CKB, COL27A1, DLGAP3, CTNNA3, CELF4, LRRC74B, GPR88, SLC6A4, PVALB, LRRC74A, AMPH, CYFIP1,
PNMA2, ARSA, ELMO3, DPYSL5, CNTN6, NRXN3, PLEKHB2, STS, GRID1, CELF3, NIPA1, DISC1, VPS13B, GRM5, NLGN2, GNG5, NLGN1, TUBGCP5, NBEA, BDNF, MED17, SETD5, DLG4, FABP9, HTR2A,
SLC18A2, LAMC3, SHANK1, HDC, DRD2, PTCHD1, TBC1D3H, DPP6, GTF2I, BIN1, GRIN2B, CBLN1, MAGEL2, FOXD4L4, VPS18, SNCA, GAD2, GMDS, NIPA2, DPP10, TBC1D22B, CNTN4, ZNF675, IFT74, PNRC1,
FOXP1, CNTNAP1, SMC1A, DUT-AS1, DMD, CRP, CP, APP, CLIP2, CHL1, ZXDA, TTLL2, PPT1, C4B, ZNF519, PSEN2, PSEN1, ITPA, FSCB, LRRTM4

Set: Echolalia
A speech disorder that involves the automatic repetition of vocalizations made by another person. (Human Disease Ontology, DOID_4188)
